D-glucose import across plasma membrane
Mus musculus, Gene Ontology annotations

The directed movement of D-glucose from outside of a cell, across the plasma membrane and into the cytosol.

Identifier: GO:0098708
Synonyms: glucose import across plasma membrane; glucose import into cell
Parent terms: is a hexose import across plasma membrane; is a D-glucose transmembrane transport
Child terms with annotated genes: glucose import in response to insulin stimulus (6)
Aspect: biological process
Evidence codes: IBA biological aspect of ancestor; IDA direct assay; IEA electronic annotation; IMP mutant phenotype; ISO sequence orthology

Genes annotated directly (20):
- Acacb (acetyl-Coenzyme A carboxylase beta): involved in, ISO; IEA
- Tsc1 (TSC complex subunit 1): acts upstream of or within, IMP PMID:18511518
- Dhrs7c (dehydrogenase/reductase 7C): involved in, IDA PMID:29330505
- Tsc2 (TSC complex subunit 2): acts upstream of or within, IMP PMID:18511518
- Septin7 (septin 7): acts upstream of or within, IMP PMID:22809625
- Sort1 (sortilin 1): involved in, ISO
- Rab4b (RAB4B, member RAS oncogene family): involved in, IEA; ISO
- Slc60a2c (solute carrier family 60 member 2C): involved in, ISO
- Cd2ap (CD2-associated protein): acts upstream of or within, IMP PMID:26546360
- Enpp1 (ectonucleotide pyrophosphatase/phosphodiesterase 1): involved in, IMP (occurs in plasma cell) PMID:29259245
- Slc2a10 (solute carrier family 2 (facilitated glucose transporter), member 10): involved in, IEA; ISO
- Pdzk1ip1 (PDZK1 interacting protein 1): involved in, ISO
- Slc2a4 (solute carrier family 2 (facilitated glucose transporter), member 4): involved in, IBA; ISO; IEA
- Slc5a2 (solute carrier family 5 (sodium/glucose cotransporter), member 2): involved in, IBA; IEA; ISO
- Slc2a3 (solute carrier family 2 (facilitated glucose transporter), member 3): involved in, IBA; ISO
- Hnf1a (HNF1 homeobox A): involved in, IDA PMID:11269503; IEA; ISO
- Slc5a1 (solute carrier family 5 (sodium/glucose cotransporter), member 1): involved in, IBA; ISO
- Slc2a1 (solute carrier family 2 (facilitated glucose transporter), member 1): involved in, IBA; ISO; IEA
- Sesn2 (sestrin 2): acts upstream of or within, IMP PMID:22958918
- Drd1 (dopamine receptor D1): acts upstream of or within, IMP PMID:11251190

Genes annotated directly: involved in, IBA (6):
- Slc2a2 (solute carrier family 2 (facilitated glucose transporter), member 2)
- Slc2a7 (solute carrier family 2 (facilitated glucose transporter), member 7)
- Slc5a4b (solute carrier family 5 (neutral amino acid transporters, system A), member 4b)
- Slc2a9 (solute carrier family 2 (facilitated glucose transporter), member 9)
- Slc5a4a (solute carrier family 5, member 4a)
- Slc2a5 (solute carrier family 2 (facilitated glucose transporter), member 5)

Further genes annotated to more specific terms (5):
Zdhhc7, Slc27a4, Slc27a1, Sgcb, Trarg1
